Uncharacterized 6 iModulon
Bacillus subtilis 168, iModulonDB, dataset nicolas

Function: 5’ ends of tRNAs and independent transcripts
Category: Uncharacterized
Method: independent component analysis of an RNA expression compendium
Expression variance explained: 0.57%

Member genes:
- S168 (new_528616_528703): 5' of trnS-Asn
- S204 (new_635022_635109): 5' of trnE-Arg
- S773 (new_2190663_2191625): 5'UTR of ligB
- S797 (new_2221793_2222297): independent transcript
- trnQ-Arg (BSU__tRNA_81): transfer RNA-Arg
- S1554 (new_4154972_4155052_c): intergenic region
